GO term: negative regulation of angiogenesis
Species: Danio rerio
Database: Gene Ontology annotations
Description: Any process that stops, prevents, or reduces the frequency, rate or extent of angiogenesis.
Identifier: GO:0016525
Synonyms: down regulation of angiogenesis; down-regulation of angiogenesis; downregulation of angiogenesis
Parent terms: is a regulation of angiogenesis; is a negative regulation of blood vessel morphogenesis
Regulates: negatively regulates angiogenesis
Child terms with annotated genes: negative regulation of sprouting angiogenesis (2)
Aspect: biological process
Evidence codes: IBA biological aspect of ancestor; IEA electronic annotation; IGI genetic interaction; IMP mutant phenotype; ISS sequence or structural similarity

Genes annotated directly (13):
- cdh5 (cadherin 5): acts upstream of or within, IMP PMID:19345098
- cnmd (chondromodulin): involved in, IBA
- dlk2 (delta like non-canonical Notch ligand 2): acts upstream of or within, IMP PMID:22068159
- ism1 (isthmin 1): involved in, IBA
- krit1 (KRIT1 ankyrin repeat containing): involved in, IBA
- per2 (period circadian clock 2): acts upstream of or within, IMP PMID:22884368
- ptena (phosphatase and tensin homolog A): acts upstream of or within, IGI with ZFIN:ZDB-GENO-080916-2 PMID:23720233
- ptenb (phosphatase and tensin homolog B): acts upstream of or within, IGI with ZFIN:ZDB-GENO-080916-2 PMID:23720233
- s1pr1 (sphingosine-1-phosphate receptor 1): acts upstream of or within, IMP PMID:22951644
- sars1 (seryl-tRNA synthetase 1): acts upstream of or within, IMP PMID:24940000 | involved in, IMP PMID:24940000; ISS; IEA
- sirt2 (sirtuin 2 (silent mating type information regulation 2, homolog) 2 (S. cerevisiae)): acts upstream of or within, IMP PMID:24940000
- tp53 (tumor protein p53): acts upstream of or within, IGI with ZFIN:ZDB-GENO-111020-9, ZFIN:ZDB-MRPHLNO-070126-7 PMID:21949834
- yjefn3 (YjeF N-terminal domain containing 3): acts upstream of or within, IMP PMID:23719382

Genes annotated directly: involved in, IEA (7):
thbs1a, thbs2b, adgrb1a, thbs2a, thbs1b, adgrb2, adgrb3

Further genes annotated to more specific terms (1):
- arhgap18 (Rho GTPase activating protein 18)
